# pleomorphic adenoma

Organism: Mus musculus
Source: Alliance of Genome Resources disease annotations
Evidence codes: IEA electronic annotation

A gastrointestinal system benign neoplasm that is a located in the salivary glands.

Associated genes (1):
- Plag1 (pleiomorphic adenoma gene 1): implicated via orthology, IEA based on PLAG1 (Hsa)

Identifier: DOID:452
Synonyms: chondroid syringoma; chondroid syringomas; mixed salivary gland tumor; mixed tumor of the salivary gland; pleomorphic adenomas; pleomorphic salivary gland adenoma
Parent terms: is a gastrointestinal system benign neoplasm; is a adenoma; is a Salivary Gland Neoplasms; is a Complex and Mixed Neoplasms
